negative regulation of protein autophosphorylation
Homo sapiens, Harmonizome dataset GO Biological Process Annotations 2015

Any process that stops, prevents or decreases the rate of the phosphorylation by a protein of one or more of its own residues. (Gene Ontology, GO_0031953)

Link: http://amigo.geneontology.org/amigo/term/GO:0031953
Set type: biological process

Genes (10):
- ADIPOQ (adiponectin, C1Q and collagen domain containing)
- CAV1 (caveolin 1)
- CHP1 (calcineurin like EF-hand protein 1)
- ENG (endoglin)
- ENPP1 (ectonucleotide pyrophosphatase/phosphodiesterase 1)
- ERRFI1 (ERBB receptor feedback inhibitor 1)
- GFRA2 (GDNF family receptor alpha 2)
- JUN (Jun proto-oncogene, AP-1 transcription factor subunit)
- MVP (major vault protein)
- NLRP12 (NLR family pyrin domain containing 12)
